GO term: somite development
Species: Xenopus tropicalis
Database: Gene Ontology annotations
Description: The progression of a somite from its initial formation to the mature structure. Somites are mesodermal clusters that are arranged segmentally along the anterior posterior axis of an embryo.
Identifier: GO:0061053
Parent terms: is a epithelium development; part of embryo development
Child terms with annotated genes: somitogenesis (11)
Aspect: biological process
Evidence codes: IBA biological aspect of ancestor; IEA electronic annotation; IMP mutant phenotype

Genes annotated directly (4):
- fxr1 (FMR1 autosomal homolog 1): acts upstream of or within, IMP PMID:32328638; IEA
- ppp2r3a (protein phosphatase 2 regulatory subunit B''alpha): acts upstream of or within, IMP PMID:16567647
- meox2 (mesenchyme homeobox 2): involved in, IBA
- trim36 (tripartite motif containing 36): acts upstream of or within, IMP PMID:19675128

Further genes annotated to more specific terms (10):
foxb1, mesp2, mespa, mespb, nkd1, padi2, reep4, tbx18, tbxt, tbxt.2
